Organism: Mus musculus
Source: MSigDB 2026.2.Mm, GO biological process

Members (310):
Aoah, Serpinb9e, Mtor, Gpx1, Siglecg, Stat2, Susd4, Npy1r, Cd33, Sod1, Elf4, Trex1, Igf2, Traf3ip1, Samhd1, Grb2, Nod2, Rps19, Serpinb9h, Nlrc3, Klrb1b, Pim1, Rnf26rt, Nr1h4, Nt5e,
Cd96, Igf1, Irgm1, Oas1a, Lgals9, Slamf8, Ppp1r13l, Cep63, Banf1, Mul1, Fem1al, Grn, Gps2, Serpinb9g, Usp18, Ada, Sbno1, Sharpin, Mir147, Tarbp2, Tap2, Frk, Isg15, Ffar4, Nr1d2,
Il22ra1, Il22, Dsg2, Adar, Adcyap1, Nlrp3, Fam3a, Mapkbp1, Ilrun, Il17a, Clec2d, Ctla2a, Otop1, Nectin4, Fcgr2b, Mfhas1, Ptger4, Rnf26, Ptgis, Adipoq, Gper1, Tyro3, Nlrp1a, Ppp3cb, Dnaja3,
Nlrp6, Nt5c2, Ranbp2, Clec12b, Cd200r1, Klre1, Il10ra, Trim21, Serpinb9c, Adora1, Extl3, Tnfaip6, Arnt, Itch, Usp15, Il2, Irgm2, Cd200, Cx3cl1, Tnfaip3, Rora, Tnfrsf1a, Muc19, Pla2g5, Drd1,
Tgfb1, Ifnb1, Ceacam1, Acod1, Nlrp4e, Lyar, Cd200r3, Macir, Reg3a, Spn, Ier3, Trim45, Cxcl17, Gstp1, Sirpa, Serpinb9, Nr1h3, Ifi207, Enpp3, Siglece, Gigyf2, Fem1a, Nfatc1, Lrfn5, Clec12a,
Tmsb4x, Pten, Parp1, Cck, Atg5, Nmi, Gba1, Cd69, Ldlr, Hamp, Syt11, Psmb4, Trem2, Nlrc5, Ppm1b, C1qbp, Serpinb9d, Mdk, Gata3, Dhx58, Pomc, Rabgef1, Mefv, Tigit, Ywhaz,
Npy5r, Lpcat3, Fam76b, Usp38, Cnot7, Havcr2, Arrb2, Serpinb9b, Ddx39a, Irak3, Siglech, Mvk, Nr4a3, A2m, Ash1l, Tap1, Pvr, Tff2, Cdh5, Selenos, Nlrp4a, Slc39a8, Trim38, Parp14, Nlrp12,
Cd200r4, 1700017B05Rik, Cd24a, Tnfrsf1b, Dtx4, Foxf1, Il33, Uaca, Ptpn6, Cst7, Nr3c1, Chrna7, Nfkb1, Cyp19a1, Prkcd, Socs3, Gpx2, Psma1, Apoa1, Il4, Cd44, Prmt2, Eif4e2, Nr1h2, Gpr17,
Il13, Fgl2, Otulin, Oas1h, Cd276, Nlrx1, Pcbp2, Ets1, Smpdl3b, Stat3, Ccr1, Gfer, Serpinb9f, Nlrp4b, Gpr31b, Isl1, Pparg, Mkrn2, Oas1d, Ins2, Fndc4, Aurkb, Git1, Wfdc1, Tnfaip8l2,
Ythdf2, Vsig4, Mmp12, Cx3cr1, Rb1, Zdhhc18, Krt1, Vps35, Il22b, Klrd1, Hgf, Socs5, Mcoln1, Il12b, Il22ra2, Oas1e, Foxp3, Cd200r2, Pf4, C1qtnf12, Arg2, Ghsr, Igtp, Il10, Htra1,
Ptpn2, Ccn3, Ins1, Alox5, C1qtnf3, Apoe, Metrnl, Pbk, Arg1, Inpp5d, Cd200l1, Sfn, Sh2d1b1, Nr1h5, Oas1c, Tafa3, Ythdf3, Smad3, Crk, Il2ra, Fxr1, Atg12, Abr, Il20rb, Proc,
Npy, Oas3, Drd2, Cactin, Trafd1, Nlrp4c, Pla2g10, Serping1, Sh2d1b2, Cyld, Smim30, Nr1d1, Ahr, Ubac2, Nr5a2, Adora2a, Pglyrp1, Fpr2, Ndfip1, Dcst1, Bcr, Mir7578, Oas1f, Acp5, Pdcd10,
Mettl3, Nlrp4f, Ghrl, Ppara, Zfp36, Trim65, Dusp10, Reg3g, Ttll12, Nectin2

Gene set: GOBP_NEGATIVE_REGULATION_OF_DEFENSE_RESPONSE
negative regulation of defense response
Exact source: GO:0031348
